Meesmann corneal dystrophy
Homo sapiens, Enrichr library Rare Diseases AutoRIF ARCHS4 Predictions

Set type: genes associated with a disease
Resource: https://amp.pharm.mssm.edu/geneshot/

Genes (200):
AC011933.2, AC079776.4, ACP2, ACP5, ADAMTS2, ADAP2, AL513122.1, AL513122.2, ALCAM, ALDH2, ALDH3B1, ANKRD19P, AQP1, ARHGAP31, ARHGEF10L, ASAH1, ATP6V0E1, BMP1, BRI3, C1QA, C1QC, C1QTNF1, C1R, CA12, CAMK1,
CAPG, CAPN12, CCDC107, CCL2, CD14, CD151, CD163, CD63, CD68, CD81, CD84, CLEC5A, CMKLR1, COL4A3, COL4A4, COL8A1, CSAD, CSF1R, CTD-2192J16.22, CTSA, CTSB, CTSD, CTSL, CTSZ, CXCL14,
CXCL16, CYB5R3, CYP27A1, DAB2, DLX4, DND1, DRAM1, ECM1, EFEMP2, EHD2, EMILIN1, EMILIN2, ENG, FAM110A, FAM20C, FCGRT, FGF10, FMOD, FPR3, FTL, GBA1, GM2A, GNS, GPR84, GRN,
HEXA, HEXB, HMOX1, HNMT, HSD3B7, HTRA1, IER3, IFI30, IFITM10, IL13RA1, ITGB5, JDP2, KCNJ5-AS1, KERA, KIAA0930, KIFC3, KRT12, KRT16P6, KRT3, LAMB2, LAMP1, LCNL1, LGMN, LHFPL2, LILRB4,
LILRB5, LRP1, LTBP2, LTBR, LYPD2, MAN2B2, MARCO, MERTK, METRNL, METTL21EP, MGARP, MGAT1, MGLL, MMP14, MMP19, MMP9, MRAS, MSR1, MT-ND6, MTND6P22, MVP, MXRA7, MXRA8, MYOC, NBL1,
NDNF, NMNAT1, NPBWR1, NPC2, NPL, NR1H3, NRP2, NTF4, NUCB1, OLFML1, OLFML2B, OSR1, PARVA, PCOLCE, PDLIM4, PHLDA3, PHLDB1, PI4K2A, PID1, PKD2L1, PLA2G7, PLAUR, PLD3, PLEKHO2, PLTP,
PLXDC2, PRELP, PSAP, PTPRM, PXDC1, RAB7B, RAPGEF3, RNASE1, RNH1, RP11-277B15.1, RP11-347C12.3, RP11-692M12.5, RPL10AP5, RPL12P35, RPL36AP39, RRAS, RUSC2, SDC2, SERPINF1, SFXN3, SIRPA, SLAMF8, SLC12A4, SLC15A3, SLC16A3,
SLC26A11, SLC37A2, SLC39A13, SLC49A3, SLC4A11, SLCO2B1, SORBS3, SPHK1, SPSB1, SRC, SRPX2, SSX5, STAB1, TIMP2, TM4SF19, TMBIM1, TMEM114, TMEM51, TNS1, TNS2, TNS3, TOM1, TREM2, TSPAN4, VSIG4
